Organism: Homo sapiens
Source: Gene Ontology annotations
Aspect: biological process
Evidence codes: IBA biological aspect of ancestor; IDA direct assay; IEA electronic annotation; ISS sequence or structural similarity; NAS non-traceable author statement

Genes annotated directly (17):
- COX4I1 (cytochrome c oxidase subunit 4I1): involved in, NAS PMID:30030519; IEA; IBA
- COX4I2 (cytochrome c oxidase subunit 4I2): involved in, IDA PMID:11311561; IEA; IBA
- COX5A (cytochrome c oxidase subunit 5A): involved in, NAS PMID:30030519; IEA; IBA
- COX5B (cytochrome c oxidase subunit 5B): involved in, NAS PMID:30030519; IEA; IBA
- COX6A1 (cytochrome c oxidase subunit 6A1): involved in, NAS PMID:30030519; IBA
- COX6A2 (cytochrome c oxidase subunit 6A2): involved in, IBA
- COX6B1 (cytochrome c oxidase subunit 6B1): involved in, NAS PMID:30030519
- COX6C (cytochrome c oxidase subunit 6C): involved in, NAS PMID:30030519
- COX7A2 (cytochrome c oxidase subunit 7A2): involved in, NAS PMID:30030519; IEA
- COX7B (cytochrome c oxidase subunit 7B): involved in, NAS PMID:30030519; IEA
- COX7C (cytochrome c oxidase subunit 7C): involved in, NAS PMID:30030519; IEA; IBA
- COX8A (cytochrome c oxidase subunit 8A): involved in, NAS PMID:30030519; IEA
- COXFA4 (cytochrome c oxidase associated subunit FA4): involved in, NAS PMID:30030519
- CYCS (cytochrome c, somatic): involved in, IBA
- MT-CO1 (mitochondrially encoded cytochrome c oxidase I): involved in, NAS PMID:30030519
- MT-CO2 (mitochondrially encoded cytochrome c oxidase II): involved in, NAS PMID:2550900; NAS PMID:30030519; ISS
- MT-CO3 (mitochondrially encoded cytochrome c oxidase III): involved in, NAS PMID:30030519; IBA

Genes annotated directly: involved in, IEA (5):
COX7A1, COX7A2L, COX7A2P2, COX7B2, COX8C

Complexes and other annotated entities (1):
- Mitochondrial respiratory chain complex IV: involved in, NAS PMID:30030519

GO term: mitochondrial electron transport, cytochrome c to oxygen
The transfer of electrons from cytochrome c to oxygen that occurs during oxidative phosphorylation, mediated by the multisubunit enzyme known as complex IV.
Identifier: GO:0006123
Parent terms: is a aerobic electron transport chain; part of mitochondrial ATP synthesis coupled electron transport
